TERF1 (telomeric repeat binding factor 1)
Homo sapiens, ChEA3 tissue library, brain

Content: genes co-expressed with the factor in samples of this tissue

Co-expressed genes (300):
LSM5 TERF1P5 RP11-19P22.6 HELLS RP11-388K12.3 TERF1P3 ZNG1E SNRPE NPM1 SRSF3 CKS2 MMS22L RPL21 RP11-229P13.2 EXOSC8 H2AZ1 PAN3 PSMA3 SRSF10 HMGN3 RP11-108A14.2 CENPU SNRPG SACK1F MAD2L1
SMC3 CENPK SUMO1 LSM12 SRP9 BARD1 MARVELD2 SLC30A7 ORC6 SRSF7 TRA2A HMGN2 ZKSCAN3 COA1 TLK1 TMEM170A NUDT19 RP11-547M24.1 ANP32E PTBP2 SALL4 BIRC5 ARID2 THRAP3 RPGR
DCLRE1C PCLAF PPP1CB REST SDAD1P4 HMGB1 SET THUMPD1 ZNF286A LLPH NUSAP1 AC008565.1 PCDHB1 EIF3M KRTAP10-13P BRCA2 NASP RPL23AP31 UBE2Q2P2 HMGB2 SGO1 FANCD2 RP11-157L3.9 TERF1P1 MDM4
TMSB15A RP11-369J21.11 F2RL3 MACC1 CENPN TOR1AIP2 KRTAP10-12 SNRPD1 ZNG1C REXO1L1P AP002962.1 NANOG RP11-397K18.1 MTPAP AASS BLM SAR1A NOP58 ZFP42 EIF4E KIF14 C4orf46 SUMO2 ARF6 LBR
ADH4 GMNN RP1-225L15.1 RO60 TCF23 FKBP3 PRPF40A ZNF570 SSB TOMM5 CSNK1A1 RP11-616M22.9 HTN1 CLEC2D RP11-510M2.4 SLC2A4 AC083939.1 RP5-1000K24.2 NUP107 SINHCAF ZNF891 SKIDA1 C1orf56 STRN3 PHIP
TSLIG1 C11orf58 MAPK1IP1L HNRNPA2B1 CTC-359D24.3 RPS3AP22 RP11-75N20.2 BAG4 RPL23AP54 WTAP PARPBP SLFN12L IGLVVI-25-1 AC027124.3 PARD6B RP11-684B2.5 G2E3 CCDC122 CTD-2206N4.1 RP11-568A7.1 RP11-284L19.1 RP13-644M16.3 NDUFB2P1 TOMM22P3 SKA2
RP11-267M23.5 SNRPCP18 RBM28 RP11-81B23.1 STMP1 MRPL47 FAM90A8 SLX4IP SEM1 RP11-268I9.1 RP11-424E7.5 AC004866.3 USP3 TCF7L2 RP11-762N20.1 SLC5A1 RP11-15J23.1 ESCO2 LA16C-2F2.5 RP11-359P18.2 RP11-173D3.3 LCLAT1 ADGRF1 MPHOSPH9 RP5-837O21.8
TRBV17 RP11-157B13.1 RP11-157B13.14 RP11-715F10.6 NAP1L1 KRTAP15-1 OR5H14 RP11-20B24.3 RP13-526J3.1 UBE2V1P7 RBMY2XP ZNF121 PNPLA4P1 TRBJ1-4 RP11-432M8.4 RP13-324D24.1 RP11-19P22.3 RP11-586K12.5 RP11-191A15.1 TSPY12P RP11-598G2.1 RP11-17E15.1 MRPS17P5 RP11-536C10.2 RP11-32B5.4
ABC12-47043100G14.2 FABP5P13 RP1-169P22.2 IGHD3OR15-3A IGHD3OR15-3B USP9YP18 RP11-167H9.1 RP11-536P16.8 LA16C-60G3.5 CDY17P RP11-341G2.3 IGHVIII-67-3 SRP14 RP11-284H12.1 RP6-166C19.22 TAF9P1 TAF9P2 ELOCP10 ELOCP34 H2ACP1 TSPY22P RP11-129I12.3 CTD-2054H24.1 AC010141.6 RP11-373F14.2
OR4A50P RP11-483E23.10 RP3-433G13.1 IGHVII-65-1 RAB9AP4 RPS28P1 RP11-105L10.1 RP11-340I6.11 RP11-609L23.3 RP11-290L1.7 IGHV3OR16-15 LL22NC03-102D1.16 RP11-485B17.12 RP11-366M4.18 HSFY7P HSFY8P RBMY2UP RP11-380I20.2 AC010086.5 AC007136.1 RP11-160K17.1 AP000350.7 RP11-56L13.6 REXO1L9P RP11-27G13.4
RP11-379J13.1 CRIPTOP1 CTD-2230M5.1 RP11-118E9.1 IGLVVI-22-1 RP11-726G23.6 AF196972.10 AC009121.1 GAPDHP17 IGKV7-3 RP11-1437A8.2 AC005042.1 AC006499.9 AC008622.1 AC010518.2 AC011380.1 AC012363.1 AC016734.1 AC022210.1 AC026449.1 AC055866.1 AC063956.1 AC063956.2 AC069499.1 AC073130.2
AC098784.1 AC104581.1 AC105009.1 AL135842.1 AL138751.1 AL158839.1 AL162426.1 AL356135.1 AP001888.1 CH17-184J24.5 CR759815.1 CR847794.1 CT476828.15 CT476828.7 CT476828.8 GU182339.12 GU182339.6 GU182343.5 GU182347.12 GU182352.6 GU182354.3 GU182354.5 GU182358.3 IGHD1-1 IGHD1-14
